# mitochondrial DNA depletion syndrome 5

Organism: Danio rerio
Source: Alliance of Genome Resources disease annotations
Evidence codes: IEA electronic annotation

A mitochondrial DNA depletion syndrome that is characterized by infantile onset of hypotonia, progressive neurologic deterioration, a hyperkinetic-dystonic movement disorder, external ophthalmoplegia, deafness, and variable renal tubular dysfunction, and has material basis in autosomal recessive inheritance of homozygous or compound heterozygous mutation in the beta subunit of the succinate-CoA ligase gene on chromosome 13q14.

Associated genes (1):
- sucla2 (succinate-CoA ligase ADP-forming subunit beta): implicated via orthology, IEA based on SUCLA2 (Hsa), Sucla2 (Mmu)

Identifier: DOID:0080124
Synonyms: mitochondrial DNA depletion syndrome 5 (encephalomyopathic with or without methylmalonic aciduria); MITOCHONDRIAL DNA DEPLETION SYNDROME, ENCEPHALOMYOPATHIC FORM WITH METHYLMALONIC ACIDURIA; mitochondrial DNA depletion syndrome, encephalomyopathic form, with methylmalonic aciduria, autosomal recessive; mitochondrial DNA depletion syndrome, encephalomyopathic form, with or without methylmalonic aciduria, autosomal recessive, SUCLA2-related; MTDPS5; SUCLA2-RELATED CONDITION
Parent terms: is a autosomal recessive disease; is a mitochondrial DNA depletion syndrome; is a mitochondrial encephalomyopathy; is a amino acid metabolic disorder
